Organism: Homo sapiens
Source: GenCC gene-disease validity submissions

Genes (1):
- USP26 (ubiquitin specific peptidase 26): limited (unknown, Labcorp Genetics (formerly Invitae)) PMID:15970005 PMID:18377898

Disease: spermatogenic failure, X-linked, 6
Identifier: MONDO:0859478
